GO term: cellular response to nitrogen starvation
Species: Xenopus tropicalis
Database: Gene Ontology annotations
Description: Any process that results in a change in state or activity of a cell (in terms of movement, secretion, enzyme production, gene expression, etc.) as a result of deprivation of nitrogen.
Identifier: GO:0006995
Parent terms: is a cellular response to starvation; is a cellular response to nitrogen levels
Aspect: biological process
Evidence codes: IBA biological aspect of ancestor

Genes annotated directly: involved in, IBA (10):
atg5, atg7, becn1, gabarap, gabarapl1, gabarapl2, LOC100496229, map1lc3a, map1lc3b, map1lc3c
